Organism: Rattus norvegicus
Source: Rat Genome Database disease ontology annotations
Evidence codes: ISO sequence orthology; ISS sequence or structural similarity

Genes annotated directly (11):
- Asph (aspartate-beta-hydroxylase): ISO from ClinVar
- Cacna1s (calcium voltage-gated channel subunit alpha1 S): ISO from CTD; ISO from ClinVar PMID:10074484; ISO from ClinVar PMID:10523403; 3 more | susceptibility, ISO from OMIM
- Cacng1 (calcium voltage-gated channel auxiliary subunit gamma 1): ISO from ClinVar PMID:35849058; ISO PMID:8395940
- Casq1 (calsequestrin 1): ISO PMID:19237502
- Hsp90aa1 (heat shock protein 90 alpha family class A member 1): ISO from ClinVar PMID:35849058
- Pygm (glycogen phosphorylase, muscle associated): ISO from ClinVar PMID:35849058
- Ryr1 (ryanodine receptor 1): ISO from CTD; ISO from ClinVar PMID:10051009; ISO from CTD PMID:11695996; 20 more | susceptibility, ISO from OMIM | treatment, ISO PMID:34257294; ISO PMID:34980804
- Slc22a12 (solute carrier family 22 member 12): ISO from ClinVar PMID:22194875
- Slc8a3 (solute carrier family 8 member A3): ISO from ClinVar PMID:35849058
- Trpc1 (transient receptor potential cation channel, subfamily C, member 1): ISO from ClinVar PMID:35849058
- Trpv1 (transient receptor potential cation channel, subfamily V, member 1): ISO from ClinVar PMID:25741868

Further genes annotated to more specific terms (5):
- Chrna1 (cholinergic receptor nicotinic alpha 1 subunit)
- Chrnd (cholinergic receptor nicotinic delta subunit)
- Myh3 (myosin heavy chain 3)
- Stac3 (SH3 and cysteine rich domain 3)
- Chrng (cholinergic receptor nicotinic gamma subunit)

Disease: malignant hyperthermia
A muscle tissue disease that is characterized by a drastic and uncontrolled increase in skeletal muscle oxidative metabolism, which overwhelms the body's capacity to supply oxygen, remove carbon dioxide, and regulate body temperature and that has material basis in heterozygous mutation in the ryanodine receptor gene (RYR1) on chromosome 19q13. Manifestations of malignant hyperthermia (MH) are precipitated by certain volatile anesthetics (i.e., halothane, isoflurane, sevoflurane, desflurane, enflurane), either alone or in conjunction with a depolarizing muscle relaxant (specifically, succinylcholine).
Identifier: DOID:8545
Synonyms: anesthesia hyperthermia; anesthesia related hyperthermia; anesthesia related hyperthermias; malignant hyperpyrexia; malignant hyperpyrexia due to anesthesia; malignant hyperpyrexias
Parent terms: is a autosomal dominant disease; is a muscle tissue disease; is a Postoperative Complications; is a Hyperthermia; is a Intraoperative Complications
Child terms with annotated genes: congenital myopathy 13 (1); contractures, pterygia, and spondylocarpotarsal fusion syndrome (4); King Denborough syndrome (1); Malignant Fever (1)
